# Motor Cortex-cross-species cluster-Sncg+ GABAergic Neuron 2

Organism: Homo sapiens
Source: Enrichr library Azimuth 2023
Set type: marker genes of a cell type
Resource: https://azimuth.hubmapconsortium.org/

Genes (9):
- ARHGAP6 (Rho GTPase activating protein 6)
- CDH23 (cadherin related 23)
- DOCK8 (dedicator of cytokinesis 8)
- FREM2 (FRAS1 related extracellular matrix 2)
- IGFBP7 (insulin like growth factor binding protein 7)
- PCLO (piccolo presynaptic cytomatrix protein)
- RYR2 (ryanodine receptor 2)
- SNCG (synuclein gamma)
- YJEFN3 (YjeF N-terminal domain containing 3)
